Organism: Mus musculus
Source: Enrichr library Allen Brain Atlas
Set type: genes expressed above or below the brain average in a brain structure
Resource: http://www.brain-map.org/

Up-regulated or higher (301):
Ccl24, Brd8, Slc22a13, Kiss1r, Crabp1, Gnai2, Cited1, Vil1, Gpr35, Foxl1, Tmem89, Tead2, Six1, Surf4, Tut1, Spmap2, Baz2b, Cish, Gtf2h2, Washc4, Ints3, Hdac7, Dram1, Mob3a, Hspa13,
Lrr1, Thsd1, Hoxd10, Coq8b, Fastkd5, Tra2b, Cbx5, Dhcr7, Doc2b, Stmn3, Efna5, Ghrh, Eif4a3, Rpp21, Mtx2, Retn, Akr1b10, Gjd4, Ulk3, Ccn4, Mrgpre, Ets2, Per2, Nipal4, Adcy6,
Ms4a8a, Zmym4, Dnajc16, Setdb2, Cdhr2, Gpr85, Magel2, Pigl, Accs, Ascl2, Ift27, Mcm3, Klhl10, Dok2, Ssr1, Mki67, Fkbp6, Glod5, Prpsap1, Trp53, Gpx3, Lsm14a, Tbrg4, Arhgap36, Rtl5,
Eps8l1, Peg10, NAT6, Mlc1, Tmem35a, Bank1, Ccdc15, Plagl1, Cdh2, E2f2, Nr5a1, Eno4, Erp29, AW554918, Hsd17b13, P2ry14, Ripply3, Rps6ka6, Isl1, Adgrg1, Hsd3b7, Ddx55, Txndc5, Anks6, Traip,
SERPINA3, Erg, Rccd1, Pmch, Mov10, Zfp346, Rnf138, Rpl35a, KIAA0895, Amigo2, Spata24, Slc38a10, Fcrla, Nr0b1, Ecel1, Hoxa3, Cxcl10, Gask1a, Ido1, Poldip3, Sdc4, Tfcp2, Sgpp1, Disp3, Meox2,
Rpl5, Tmem190, Nlrx1, Cd44, Zfp64, Il27ra, Fcer1g, Smad5, Ripk3, Pkd1l1, Gpr149, Fscn2, Agrp, Tmem176b, Armc10, Exoc3l2, Slamf1, Slc6a6, Eid2b, Psma8, Ndn, Trim28, Kcnv2, Tmem176a, Cfd,
Donson, Rabl2, Lancl1, Egf, Smtnl2, Tmc4, Gpr101, Rreb1, Lonrf3, Armcx3, Sox11, Hrh4, Atxn2l, Kiss1, Ssbp4, Rgs3, Cnn2, Nlrp9b, Brd1, Pcsk1n, C17ORF74, Asb6, Cst11, Vps37c, Itih3,
Pdyn, Keap1, Prss50, Tm7sf3, S100pbp, Sell, Cul7, Stmn4, C16ORF52, Kmt5c, Atoh1, Prdm6, Mesd, Anapc4, Esr1, Fbxl12, Tnpo1, Crx, Lman1l, Rcan1, Hyal3, Igfbpl1, Fbxo10, Ddx19b, UGT2B10,
Senp7, Sod3, Cd8b1, Cyp26a1, Tbc1d10c, Hook3, Nlrp5, Gtf2h1, C11ORF85, Tcea3, Ngb, Prpsap2, SULT1C3, Lin28b, Sptlc3, Stab1, Gtf2i, Dync2h1, Mrpl32, Fam193a, Gal, Galns, Taf9b, Gpc4, Nlrc4,
Mrgprx2, Plxnc1, Atg16l2, Sdc2, Bag2, Pgr, Usp27x, Spint2, Esyt3, Trip4, C17ORF80, Tac2, Npy1r, Rpl3l, Golga5, Ift81, Prpf3, Pak3, Get1, Fezf1, Ar, Csta1, Plscr3, Id4, Prkcsh,
Rpn1, Polr1d, Adgrl2, MGC50722, Eef1a1, Rasgrf2, Isyna1, Gtf3c2, Popdc1, Klhl36, Nol3, Kcna5, N4bp1, Mcrip2, Gpc3, CYP21A2, Rp1l1, Alox12, Gnb2, Lars2, Ccdc8, Pkp3, Pomc, Ctss, Nenf,
Hand1, Top3a, Dlx1, Cmtm4, Dnajb4, C14ORF119, Gdpd2, Morn1, Kcnk2, Arg1, Foxb1, Adcyap1, Ddx39a, Tars1, Hes7, Cdh4, Rrh, Il17re, Crtc3, Kprp, Itga10, Rps12, Asb4, Grb7, N4bp2l1,
Utf1

Down-regulated or lower (300):
Tas2r138, Stam, Unc50, Ckm, Slc17a7, Ccdc91, Nrn1, Cacng7, Tsen15, Pard6a, Prpf40b, Rab38, Coro6, Gpr160, Carf, Bag5, Nudt22, Hnrnph2, Ppp3r2, Sclt1, Spatc1, Asb11, Heatr3, Gpr135, Tmprss5,
Adcy9, Acyp2, Ubxn8, Nln, Arap3, Pxmp4, Tmem134, Lrig2, Jmjd4, Trim14, Ccdc43, Stat2, Ube2g1, Sctr, Asb13, Ppp1r14a, Ltb, Trim16, Ppp1cb, Ppp2r2d, Tmem98, Myo1d, Cxxc5, Cyp1a2, Apol8,
Sh3pxd2a, Fabp2, Ptpre, Rps19bp1, C6ORF120, Lgi2, Tax1bp3, Pkp4, Acbd5, Tank, Epha8, Dusp23, Hoxb5, Rapgef5, Hoxc5, Ndufaf4, Sphkap, Recql, Tmed5, Shroom2, Prrt3, Ybx2, Fbxo9, Tbl1xr1, Il13,
Tlk2, Ift20, Ehbp1, Pcdhb6, ZNF688, Dhx38, Errfi1, Diaph3, Heg1, Tmem151b, Kcnj11, Rhobtb1, Kctd18, Map3k13, Panx2, KIAA0586, Cenph, Acox2, Krt16, Fsd1l, Crppa, Yrdc, Triobp, Ss18l2, Dbf4,
Scamp2, Rasgrp4, Tuft1, Cnmd, Pabir2, Zkscan3, Klhdc7a, Sgk2, OR11A1, ZNF606, Tecrl, Cpeb3, Nek6, Vwc2l, Pygo2, Gipc2, Il23r, Crygc, Pptc7, Fam98b, Atp2c1, Skp2, Pno1, Cep152, Sun2,
Tmtc2, Lin7a, Gphb5, Pmel, Mthfs, Sgca, C11ORF87, Nrip3, Tff1, Stxbp4, LOC100129520, Klhl38, Clgn, Sgo1, Gp2, KIAA0355, Inpp5j, C15ORF61, Mtg1, LOC100132146, Sfxn4, Plch1, Pitrm1, Pphln1, Mllt6,
Trnp1, Scn4b, B4galnt3, Mmp27, Fndc5, Rnf145, Rbm3, Ier5l, Cenpl, Tmem120a, Gcsh, Orc1, Psmc1, Mgst3, Spa17, Rgs7bp, Polr1e, Oxr1, Dexi, Hoxd1, Sord, Ccdc87, Kcnk1, Lin52, Mre11a,
Mc2r, Ldaf1, Prr11, Pax5, Ipo8, Atg9a, Galnt6, Gtpbp3, Fmr1, Hapln2, CYP2C18, Inpp5e, LOC101928220, Llgl1, C16ORF90, Krt222, Asb10, Trim37, Trp53inp2, Sntn, Meis2, Kcnc3, Rasl12, Slc25a13, Klrg1,
Pros1, Reep1, Klrd1, Naa50, Cpa2, Gcnt3, Ube3c, Tmc2, Ttc16, Igfbp2, Igf1r, Fn3k, Fam135a, Gal3st1, C1ORF111, Chm, Ccdc60, Rnf5, Foxi2, Spsb3, Pde12, Insr, Lrrc8e, Cel, Tmem63b,
Atp8b3, Tcap, Cdh19, Tbx20, Il17a, Txndc8, Nod2, Fgf5, Pgp, Ncapd2, Gnal, Khdc4, Ccdc33, Syt7, Tmem26, Gpr158, Rasgef1c, Scn1a, Sgms2, Trmt2b, Vgll3, Tyw1, Aars1, Slc6a8, Cldn16,
St3gal6, Tulp1, Ttc21a, Rhou, Chrna5, Lta, Klf13, Pds5a, Col14a1, Zfp526, Thap12, Rpf1, Acox3, Zfp804a, Dact1, Dmrta1, Ints5, Zfp239, Rassf5, Slc25a31, Glrx, Cd207, Slc50a1, Fbxw7, Lpin3,
Sirt1, Mindy3, UQCRHL, Kcnk6, Mgat5b, Tktl2, Mtnr1b, Hs3st3a1, Gtsf1l, Afap1, Sfmbt2, Star, Eif2a, Ddit4, Tfip11, Slc75a1, Pou1f1, Irak3, Ano7, Ankrd34c, Tbc1d5, Gls2, Gprc5a, Pttg1, Fam131b

Gene set: Ventromedial hypothalamic nucleus, central part
